# benign neoplasm

Organism: Homo sapiens
Source: Harmonizome dataset DISEASES Text-mining Gene-Disease Association Evidence Scores
Set type: disease
Association: gene-disease associations from automated text-mining of biomedical literature
Measurement: association by text-mining

A disease of cellular proliferation that results in abnormal growths in the body which lack the ability to metastasize. (Human Disease Ontology, DOID_0060072)

Genes (3150):
POMC, PRL, PTH, SST, TP53, REN, MEN1, NF2, TRH, HRAS, CALB2, KRAS, CD34, INS, IGF1, FH, NRAS, KRT7, PCNA, GNRH1, ENO2, GHRH, MSLN, PLAG1, APC,
CHGA, AIP, CYP11B2, RET, SYP, GNAS, CRH, MLH1, CCND1, KRT5, PTGS2, PGR, HMGA2, KRT20, ESR1, CDKN2A, MUC2, SSTR5, TG, LGALS3, PRKAR1A, TSC2, HBA1, KCNJ5, HBA2,
NF1, CDH1, MUTYH, WT1, MIB1, SMUG1, VHL, MLANA, F8, MKI67, CALCA, CTNNB1, APOLD1, SSTR2, SDHB, PAX8, MSH2, GCG, CD68, MUC6, MUC5B, TSHB, GAST, NR3C2, SLC2A1,
CALD1, CDC73, SDHD, CLEC2A, GFAP, PTGER4, IGF2, MTOR, KRT14, COL4A6, PTEN, TSPY1, SSTR1, ERBB2, B3GAT1, INHA, VEGFA, AFP, NKX2-1, ALPP, ALPG, ODC1, ALPL, NR5A1, TSHR,
EGFR, TSPY3, TSPY10, HSD3B1, MUC1, CD44, CDX2, KRT8, AKT1, KRT19, CYP11B1, PLAGL2, PDPN, LYZ, GSTA4, GSTA1, TGFB1, FGF2, CDKN1B, GSTA2, GSTA3, SMAD4, MDM2, GH1, SDHC,
FLCN, SMARCB1, CDK4, SSTR3, PPY, SRY, DRD2, AMACR, IVL, AR, RASSF1, MSH6, FN1, MED12, BAX, CASR, NCAM1, THBD, NGF, PRCC, CDKN1A, FHIT, VIP, HNF1A, BIRC5,
TGFBR2, MET, TAP1, LGR5, MMP7, PTTG1, ADCY2, CASP3, FOS, MMP9, CLDN7, ESR2, PTHLH, MMP2, CYP21A2, BCL2, KIT, KITLG, SNED1, HIF1A, SPP1, PDE11A, RB1, PIP, PMS2,
IAPP, GPC3, PPARG, TFF3, GHR, NOTCH1, TSC1, SULT2A1, NR3C1, SSTR4, CHGB, COL4A5, FUT4, TYMS, GLUL, BAG1, MGMT, HNF4A, TERT, PIK3CA, NPY, KLK3, DNTT, PROX1, IGFBP3,
CLDN1, CD86, WIF1, S100A1, ATP2B3, CYP1A1, TNC, AVP, PAX2, NGFR, JUN, MAML2, ACP3, ADM, LEP, TFE3, GHSR, FGF1, PKM, ZNF135, HAS1, ALB, SRC, ATP1A4, CA9,
ZHX2, CUL2, SDHA, STAT3, ACTB, GIP, NR0B1, SFRP2, MB, ELOC, G6PC1, NIT1, GHRHR, GSTP1, CITED1, PDGFRA, NPPA, CDH16, FLT4, TPO, FOXM1, LPP, ACTG1, CYP2B6, SFRP1,
IL6, KDR, DNMT3B, ELOB, GRP, FLT1, GHRL, GAL, CRTC1, HIGD1B, CEACAM1, ITGA2, OGG1, FSCN1, RWDD3, BCL2L11, HMGA1, CYLD, LCK, NPS, PLA2G2A, TRHR, PROM1, GART, LGALS1,
INSR, PGLS, RPS6KB1, PDGFB, SCG5, VWF, CACNA1D, HAVCR1, VDR, GGT1, PRKACA, CLDN4, TNF, IL6ST, PTCH1, CYS1, PYGM, LYVE1, PLAU, BAG2, DNAH8, PLAGL1, CLDN8, EPHB2, KRT18,
REEP5, THRB, PDE8B, GIPR, CALM1, DCC, IGF1R, MIR21, NFIB, CALM3, CALM2, GAPDH, MCM2, SDHAF2, CDH2, S100A6, PTPRN, MYC, CD4, AHR, RPS15, BCL2L1, H3-7, MTHFR, EWSR1,
TIMP1, KRT15, TSPYL2, LTF, DDIT3, TIMP2, FGFR1, NTS, RNASEH2A, H3-3B, H3-3A, NES, S100P, FGFR4, DAPK1, SLC5A5, S100A9, GLP1R, DLK1, SOD2, CDK2, GGT2P, PGK1, CDKN2C, MMP1,
MMP11, TMEM127, HSD11B2, POU5F1, CTSB, TBX19, IRF6, TFF1, DNAI7, IRAG2, MC2R, RASA1, TAC1, POLE, IFNA2, PTPRC, RICTOR, MCM7, FOXO4, CGB5, HPGD, ACE, LHCGR, SCGN, ABCC8,
GATA6, BMPR1A, CAT, HGF, CCNB1, PIDD1, SMAD2, TNS1, TICAM2, GNRHR, FASLG, NDRG4, TIMP3, CSH1, IDH1, CGB3, CGB8, ZFY, BSPRY, CEACAM6, MFGE8, BMP4, SHBG, FABP1, VEGFC,
ANO1, TNFSF10, AXIN2, CSH2, SLC2A2, HSD3B2, DICER1, IL1B, CGB7, CPE, LATS1, STK11, RAD51B, TYMP, BGLAP, STAR, LIFR, PLG, CREB1, GCK, FGFR2, LEPR, PROP1, MYOD1, BMP3,
BSG, MSH3, CYP1A2, UPK3A, ATP1A1, RAC1, AXIN1, CCND2, SMAD3, MTAP, FSCN3, CDKN2B, DNMT1, IDH2, SCG2, TYR, GLMN, RAC3, CSN1S1, CHCHD7, VCAN, GSTM1, PRLR, SOX9, TP63,
CRP, EPHX1, TXNRD2, POU1F1, IFNA1, ADCYAP1, RASSF2, GLA, NR5A2, FTL, FTH1, MAPK3, PTPN3, NMU, TGFB3, CTSD, THBS1, G6PD, HLTF, PTER, FSCN2, POLD1, GJA1, KLF10, CCK,
VIM, MITF, BAP1, PDGFRB, ACVRL1, PITX1, NEUROD1, ZFTA, FST, BRCA1, MIR31, NFE2L1, FSHR, GLB1, S100A4, TTR, FSHB, HIC1, MYOG, RUNX3, MYCL, FGD1, SFTPC, PRKCA, CEMIP,
S100A11, NFIC, SCG3, TH, ASCL2, ARPP21, SLC26A4, NR4A2, PDCD4, RBMY1J, RBMY1F, SDC1, COMT, LEF1, CXCL12, EPCAM, ERBB3, PGRMC1, GP5, SPARC, KCNK9, SLC16A1, PTGS1, IGFBP6, HSD17B1P1,
CASP8, EDN1, CRLF1, NRP1, RHEB, PRKAR1B, GAD2, THADA, SLC26A3, IGFBP1, MRGBP, FOSL1, DEFB106B, NFIX, STC1, MECOM, CBX7, DHFR, STT3A, PCSK1, BMP2, ROS1, GSTT4, GSTT1, EDNRA,
UBA52, MNX1, CDKN1C, CD79A, MYB, TCEA1, KRT1, TFF2, LCMT2, SPTA1, C1QBP, CTSE, MUC4, SRCIN1, ALOX5, PPARA, LMNTD1, NPTX1, GPX2, CCDC6, PVALB, RASSF5, LHB, H2AX, IL1A,
SGTA, CYP1B1, CHST14, SRMS, PROS1, TPRG1, CAV1, OR2B3, GOT2, CYP17A1, GPX1, PMS1, PGM1, KLF5, PCP4, HDAC1, MTR, CD3E, NR2F2, PRLH, PKLR, PLAT, ATP12A, ATP4A, EPOR,
ENG, XIAP, ATM, IL2, ICAM1, SKP2, S100A2, MRPS2, LOX, PAEP, NCOA1, CRABP1, ESRP1, AQP1, IFNA21, GSTM2, PCSK2, SKP1, PYGL, BTC, LHFPL6, ZNF331, NEIL2, SHH, CCL2,
MFSD1, NANOG, TFEB, LORICRIN, CALCB, PAK1, NAPSA, PTGES, CDC42, PPARD, CD24, ABCB1, DPP4, REG4, PRRC2A, IGF2R, SMAD7, TMEFF2, RAP1A, PDX1, B2M, IFNA17, ANGPT1, FGFR3, ADA,
HPGDS, TF, MBP, PYGB, CRABP2, ADGRV1, ETS1, MIR197, MAL2, PTPN11, CA2, NCOR1, TWIST1, ETV4, ECM2, MMP3, LYPD1, DCLK1, GDF15, NME1-NME2, MMUT, WIPF2, OLIG2, MDK, PPIG,
UGT1A6, SOX2, FASN, CGA, GATA4, ERCC6, DECR1, PLA2G1B, MINPP1, SOX17, DEFA1B, DEFA1, MOCS2, FOXP3, PER1, SULT2B1, KCNJ11, RARB, MMP14, CD163, CYP2A6, DLL1, GP6, GDNF, SCRT1,
POU5F1B, MAGEA4, EIF2AK3, TRPC6, GNAI2, CREM, GPX4, NR4A1, FOXO1, ZNF583, CLDN18, NID1, CYP2E1, CRHR1, DCN, GNA11, F2, EIF4EBP1, TM7SF2, WDFY2, RAB2A, OXTR, GPX5, ANXA1, CDK1,
AXL, MRTFB, CD99, CDK6, PDYN, PMEL, WNT3A, MPIG6B, PRKAR2B, PAM16, SEPTIN9, HSPA4, IGFBP2, PRSS8, FLAD1, GNA15, FUS, HK1, PLIN2, TBP, GAS6, FRS2, AURKA, PXN, BMP6,
GJB2, CAMK2G, RPL10A, FZD1, HLA-DMA, DIO2, MAP2, FFAR1, OR6X1, PRLHR, GRIP2, CXCL8, NCMAP, VIRMA, F3, DIS3, FLNA, KLF4, ERBB4, SLC6A7, TIE1, NAGA, CDH13, MAPK14, EBAG9,
KLK1, GRIK4, ASPH, ARMC10, SEM1, PHB1, GPX3, ANGPT2, RAB3B, WNT10A, MUC17, PGF, SERPINA1, SCGB1A1, ALDH1A1, CNRIP1, CCNB2, F10, HSD17B6, BRCA2, NME2, ACVR1B, PPT1, PENK, CPB1,
IRS1, NTHL1, CNMD, CDX1, MGAM, FAM9A, CAMK2B, S100A8, ANXA10, SLC25A32, TFPI, DHRS1, AMN, CALB1, MAPK8, BUB1, FABP6, DEFA5, TTF1, EZH2, CCND3, FBN2, CASP9, ANXA5, FBXW7,
AKT2, FOXL2, HSD11B1, DEFA6, MRPS31, RBFOX3, ADH1A, BOLA2, BOLA2B, ALK, CKS2, KRT4, XPA, ZNF133, DIDO1, OSMR, AMY2A, NTSR1, PNMT, TFPI2, DES, SMO, MAF, GPANK1, FAXDC2,
EPB41, KRT83, EFEMP1, SFTPB, CLDN3, TCFL5, ST14, SRR, CA7, EXOSC10, FGF7, BMPR2, HDAC2, RAB30, RXRA, ATG7, HPSE, SERPINB1, ADAT2, HLA-C, KNG1, RFC2, OLFM4, LGALS7, PRKDC,
SETD1A, FURIN, SOX10, GLI1, TGFBR1, SRL, ATXN7L1, CBLN3, ERCC1, SPHK1, BMP1, GJA4, COL1A1, PDGFA, SLC5A8, CCNO, KLK7, POLA2, PARP1, RBX1, RASSF3, SFRP4, APAF1, LTBP1, HADH,
EFNA1, CAMK2D, DDX53, RBM39, LRRN4, ZNF148, SDC2, KL, MON1A, TLE2, CDSN, SCN10A, SGK1, SI, MUC16, ZNF77, TRIM2, TRIP6, CD5, TPSG1, WNT1, PTPN21, ARHGAP28, GREM1, B3GNT4,
IFNA16, GSK3B, CNTN5, XRCC1, MIR210, NIBAN1, FNIP2, DPF1, FKBP1A, FLG, SFRP5, EPHB4, RAB5IF, DUOX2, CAMK1, THY1, PROM2, LAMB2, CD82, EREG, TSPAN31, ZAR1, CYP19A1, ELAVL1, CCKBR,
CSE1L, DKK2, SERPINE1, CEACAM7, HOXA10, FDX1, AVPR1B, IRS2, CYB5A, COL18A1, ADHFE1, KRT13, ANK3, WEE1, G6PC2, NR4A3, FNIP1, HSPD1, TARS1, ACKR5, TSPO, PSMD10, ACVR2A, ZIK1, HOXC13,
EZR, CUL4A, PHACTR3, LRIG2, CP, LGALS7B, INSM1, EFR3A, CDK19, CXCL1, CDKN2D, HLA-A, LAP3, MIR93, COL4A2, GAN, PPRC1, EEF1A1, UGT1A1, SLC4A9, SELENOS, ESM1, BEND4, PGPEP1, RPL18A,
EML2, PAAF1, FOSB, GSN, CNTF, OTOA, LALBA, LRIG1, EGR1, EMCN, PPP3R1, CTSK, CCN4, RPA1, EIF3A, GPER1, ENPP2, FEZ1, EFNB2, KCNJ3, KCNIP4, LDHA, COX6C, RARA, TP73,
DCXR, AGO2, CYP26A1, KLF11, CA3, PAX4, NSF, SEBOX, ACTA1, SEMA3F, CA12, NRCAM, UGT1A5, SLCO2A1, HOMER2, CD55, UGT1A10, DEFA4, UGT1A4, ACAN, UGT2B7, A4GNT, NAT2, NUDT1, ESPL1,
MYO1A, HEPHL1, HMX1, HNF1B, PRSS21, USP13, EPS8, RAD51, CSN2, DBH, CACNA1G, CFH, SMIM19, ZSCAN12, FMOD, ATP2A3, RERG, CXXC4, AKR1C3, PODXL, TYRO3, BYSL, ZNRF3, AREG, HSP90AA1,
RND3, GJB5, FOLR1, CDY1B, PRKACB, KLK6, RPSA, OTUD1, CSPG4, HLA-G, CPZ, UGT1A9, ZNF419, RPS27A, PEX5L, DIABLO, KNL1, CPXCR1, ENPP7, TLR4, EPO, LUM, JAG1, PRKN, CHEK1,
MGAT5, TMSB15A, ELF2, PTPRJ, S100B, PKD1, GUSB, CSF2, CTHRC1, MIR222, NFIA, PKD1P6, PRR15, ARID1A, PCDHG@, TRPV1, FNTA, CCKAR, SRSF1, ARG2, ZNF217, CTSL, NFE2L2, RASAL1, UBE2C,
RAB3A, THBS2, PRDX5, CHST3, MUC3A, RSRP1, TXN, GLP2R, RTP2, ETS2, NFATC2, BMI1, CCN2, PTN, SERPINA7, IL17B, SYT4, PKN1, TPM1, FGF6, MRI1, SNX19, S100A3, POR, GATA2,
HDAC9, ID1, SAC3D1, GADD45A, NHERF1, SDR9C7, ID2, PLIN1, SLC30A10, FCAR, TEX30, PTGER3, SPRR2A, SPEN, BAK1, CXCR4, DAP, CSF1R, ITIH5, FASTK, CMA1, SETD2, UCP1, ST6GALNAC5, AMD1,
PLAAT4, SCGB3A1, PCIF1, AGL, WNT6, EPHA7, SERPINB5, EDN3, ALDH3A1, CYTL1, ARSH, FKBP4, AP2A1, ZFP37, DBT, SNAP23, JADE1, DAB2, MMP23B, DLEC1, APPL1, CARS1, UBE2D2, SLC30A8, NDUFS3,
BCL9, FRZB, VSIG1, GJB1, LAX1, RUNX2, HEPACAM2, HLA-B, MTRR, PRDM2, CXCL14, MIR137, NOS3, DCD, KPNA6, BOD1, CHRAC1, LHFPL3, DCAF5, ORC5, AZGP1, AQP6, PORCN, PLAAT3, MSRB3,
KRT10, MAP1LC3C, SLC49A4, TAB1, SYNGR3, CRNN, FAM131B, SS18, S100A7, KANK1, AHRR, RGS7, ISOC1, NHS, PPP1CC, ANXA11, ACOT13, IFITM1, AURKAIP1, BAG6, KIAA1549, ANXA2, USP6, DSP, PIK3R3,
CDC5L, YARS1, ZNF444, FUCA1, PTGES2, CYP2A13, PPP2R1A, RHCG, JAZF1, PYM1, C18orf54, DIO1, ANXA6, ZMYND10, FXYD2, TRAPPC6B, MED19, SUZ12, SP7, PZP, NAA11, SAMD14, POLM, CST7, RPS6KB2,
MANBA, KDM7A, CACNG7, CRYBB2, PPP1CA, CMTM5, TCHH, FBXO42, MCF2, SOX8, PAK4, AP1S2, SIGLEC10, SH3GL1, VBP1, TNRC6B, TSC22D1, ASMTL, PPP2CA, PRIMA1, DCX, BCS1L, DOCK4, SLC7A8, MAPK12,
COG5, BICRA, EGLN2, KRT84, ADGRL4, NXF5, DPYSL3, PTCH2, RTL8C, DAXX, DAND5, STK10, NAB2, KIF5C, NDUFA8, RAET1E, GZMM, HERC4, YWHAE, PBX1, APBA3, RNF115, DLG2, FUCA2, CTNND1,
PDE9A, TET3, PROS2P, HTR1E, PIN4, COQ6, PLEKHO1, GPNMB, SP8, ODAM, BANF1, FLI1, INHBA, MLLT3, SLC4A3, RHD, TRBC1, DNER, THEM4, PLIN3, RBM15, TAF1L, LMAN1, TIA1, ANKRD2,
GNPDA1, COL2A1, PRKCD, RCC1, EFNA3, LAMB1, PCOLCE, OR2AG1, MYT1, CKLF, SYNJ2BP, ANTXR1, MYF5, SGCA, HAVCR2, NAA15, MIR363, HNRNPM, ACP2, HOXB9, FABP7, FOLH1B, SLC26A11, C1GALT1C1, TAS1R1,
EGFL6, CHRND, GATA3, COCH, NAALAD2, EGLN1, IKBKG, CCDC80, MVP, QKI, FGF3, YWHAG, BCAN, GDF10, CSNK1G2, GLRA1, MYH8, CCL25, CCNG1, POLI, FAM107A, KREMEN1, MAST4, RAB23, CHRNG,
PHLDA1, KCNQ4, NFYA, PDE8A, RIMS3, PARVA, VEGFD, IRX2-DT, ANOS1, AEN, FANCL, CYP11A1, CLDN11, TUBA1C, RPS6, SPARCL1, CSTA, NEU3, TOB1, CHEK2, LMO3, JMJD6, FAT4, BCAM, ZNF80,
TNFRSF10B, SDF4, TNFAIP6, ATP5F1B, MAEA, MSL2, RXFP1, PIWIL4, PRKCB, MIR217, FAT3, NT5E, CASP14, RXRB, HILPDA, TDG, HEPN1, KCNK3, PSMG4, INSL3, FGF19, BRAF, ZMPSTE24, ENAM, SHD,
EN2, POU3F1, NEFL, JDP2, SMARCE1, SLC3A2, TIMM13, AGTR2, CLDN10, EXO1, AMPD2, GABRE, AMPD3, RAD54B, MSH4, ABL2, KCTD5, PTF1A, NCOR2, HOXA11, XRCC6, IL36A, CRMP1, FYRD1, ZKSCAN3,
MRGPRX2, NUCKS1, OR10A4, TUBB2A, LIN7A, RXFP2, NCBP1, RASSF8, AGTR1, SELE, RHAG, CUX1, PDCD5, MLPH, PLXNB1, STAB1, DFFB, BMP5, PMEPA1, CCNE1, DLX6, FAR2, FXYD1, RGS5, TUBB,
CERT1, GFER, KCNH7, LINC00207, HSPA8, GREM2, P4HA1, CRIPTO, MEA1, MN1, AMELY, KDM4A, HEY1, CABIN1, GRIA2, KIF18A, COL4A4, HPD, ZYX, DGKI, SOX18, HYAL4, FANCB, SKI, NPRL3,
DEFB1, CD9, PROK1, ELOA, INF2, FBLN1, LTBP2, CDH11, WWTR1, AMELX, MYH11, TGM1, TET1, EIF3M, HIRA, PER3, ADCY1, DSCAM, NAGS, PIK3CG, MYF6, NR2F1, FOXN1, CCS, IRAK2,
IL1R1, BET1, MYBL1, NCAN, KRT31, TBXT, MRPS7, HOXB13, AKR7A2, SCGB2A1, SEC13, FCGBP, TFAP2B, UNK, A1BG, CAMTA1, ACP6, FSTL3, ERCC6L, CTNNBIP1, LEMD3, IGKV1D-42, CYGB, RCBTB2, PEPD,
PPP2R3A, RDH10, CHRNB1, LPO, HOXA4, ZNF708, ZNF138, HMMR, CABLES1, ZBTB35, PYY, CRTC3, ZBTB48, ROBO1, BFAR, CORT, DDC, NRG1, ACVR1C, CASP2, YWHAZ, CEACAM5, CADM4, LTBP3, CILK1,
RAB27B, RORC, USP22, TRPV4, PAX3, HHIPL1, PLD2, ELL, RPS6KA1, PEG10, TIMP4, BPIFA1, SIRPA, DNM2, TBX2, SLC17A5, SYN1, CCNC, CDK8, CTAG2, PAOX, PCDH11X, TMTC1, CTSH, HMX2,
BNIP3L, ULK1, LARGE2, PTK7, MIR346, RAPSN, MID1, UNC5C, HIC2, SAT1, ASXL1, NOTCH4, CENPF, PRTN3, NT5C2, SPTB, DLEU1, PAX7, CREB3, PBK, CAPN1, SRPK1, PLD1, SPART, CTSC,
RASSF10, TRPC4, WAPL, RBP1, ATP5MC3, CES2, ZNF773, BIN2, EDA, EGLN3, CLIC2, NCF2, STAC, AOX1, SNCG, RASSF6, ZNF132, ATP5MC1, VAV2, VEZF1, EGR4, IGHV1-2, CD2, TESC, SALL4,
C1orf174, LAMA5, PDLIM7, HGS, ATP5PO, HCK, ARTN, SMARCAL1, CDC34, TLE1, CHRNA1, CXCR6, BNIP1, CLDN6, ARHGAP9, EBF1, DPH2, ATP5MC2, OR5K1, SOX6, SERPINF2, ITGA5, TGFA, MAGEA1, NEK8,
MIR145, AFM, ADGRA2, ACHE, TRPM6, CTNNA2, ABCA2, NEU2, ENPEP, MATK, BCHE, DPT, PELP1, TAF1, CD83, COL4A3, FGF10, CLCNKB, WRN, RRAD, ERN1, JPT2, CA6, LRRC4C, IL17F,
NPHP4, TUSC3, GZMB, NFATC4, PLVAP, AMOT, RAPH1, CALR, EIF2AK4, MXI1, MLST8, SERPINA2, UPF1, HSD17B1, CX3CL1, AMHR2, PKHD1, TPH1, VASH1, NTRK3, SLC26A6, AQP9, PPAT, HTR4, MSX2,
HOXD9, S100G, PTGFR, NOTCH3, IL12A, HMOX2, WNT7A, IRF9, RAB25, S100A10, PCNT, SMURF1, OXT, HSD17B2, LSR, CNTN1, AQP7, EMILIN2, SPTAN1, FOLH1, NKX6-2, ARHGEF7, AJAP1, LY6E, ANKK1,
CISH, ADGRE5, AURKB, KRTAP11-1, AMY1C, AMY1A, AMY1B, WFDC2, CD63, SERPINB2, NXN, AGT, MMP20, WNT5A, FAP, ACSM2A, SERPINF1, SAMM50, CLTC, SLC24A3, OR10R2, SLC25A16, ICA1, ERH, DIRAS3,
DKKL1, SERPINH1, IGHG1, CHURC1, DYRK1A, KCNA3, UBE2I, ABHD14A, LGALS8, HDAC7, TNXB, REM2, GLI2, KCNK5, HDAC8, ADH7, RPS4Y1, H4C3, H4C2, H4C1, H4C6, H4C5, H4C4, H4C12, H4C11,
H4C9, H4C8, H4C15, H4C14, NRG2, RHCE, H4C13, H4C16, TXNDC9, CD2AP, ACAP1, MACROD1, KCNH6, CEBPD, ZFP36, NPY5R, PLOD1, MOGS, PLOD2, FOXF1, ZGLP1, H2AC20, H2AC18, H2AC19, TES,
KCNK1, FGF4, PEX2, MIR96, USP28, PDGFD, CBLN4, MAPK8IP1, BDNF, CPA6, KPNA2, NID2, FOXE1, AOC3, LNPEP, EDIL3, ANLN, GHDC, PAK2, ZNHIT2, POU6F1, SPAG9, PI15, BRDT, LMNB1,
SIAE, SPN, NKX2-2, LIG4, PRNT, CHML, P2RX2, DOK7, TNFRSF10D, NPFF, ABCC3, PLS1, MUCL1, HESX1, FTCD, CFLAR, FXYD5, SLC7A4, VASH2, GRB2, ZIC3, TNK2, BLOC1S4, PDE4B, AKR1A1,
CAVIN2, BAZ1A, PAPOLG, AMPD1, SLC23A1, DYNLRB1, SEMA6C, TFAP2E, JCAD, ATF3, VAPA, BMP8B, UCP2, KDM5C, MPO, RHPN2, TIAM1, EIF4A2, CCDC34, ACOT1, AP1AR, KCNMA1, ELP1, NOP53, AKR1C1,
SEMG1, TNFRSF10C, ADRB2, PLK2, PAPPA, ASL, UNC45A, HRG, MATN1, SPRR1A, ACTN4, SERP1, APOD, GRIA1, EPHB1, DTX1, SPTLC2, SAV1, SIK1, CTNS, SV2A, ABCC1, HAND1, JAG2, MIR181C,
GGH, BAAT, APOF, TNKS2, USF2, RBP2, TRPM3, IL24, GUCA2B, TPM2, UBE2D3, PPBP, MUL1, PADI4, GPS1, MRO, PLAUR, IFT122, WWOX, MARCHF7, LIPG, SYNPO, HS3ST3A1, MT1X, NBPF10,
SPINK1, RAD9A, ATP5F1E, PDE10A, XRCC4, HIF3A, AKR1B10, CD6, TGFB2, NADK, PFKM, CHMP2A, CNN1, CD53, LDLRAD4, ATP2C1, OCM2, KRIT1, AKR1C2, SYT1, TNFRSF10A, TBX1, GBE1, PDGFC, SYNE1,
NECTIN1, AP1G1, YES1, NDUFB9, CXCL16, AGA, PSG9, OCM, AMFR, OGN, TFG, FOXC2, CAPG, FXR2, TNXA, COL14A1, ABCG2, SCGB2A2, MSTN, SSR2, MAP1LC3B, THEM5, NIPBL, NMT1, DUX4L8,
TRPC1, DNMT3A, MMD, CYP4V2, NRF1, SLC4A4, SULT1E1, BCO1, ANXA4, IL17RC, ZFP42, CFL1, MIRLET7C, PPP1R15A, OLIG1, ZBTB16, SOCS1, CDY1, PTGDR, CREB3L4, ARHGEF1, IRAK1, TOP3A, TFAM, IBSP,
PLA2G4A, RNF175, BCL9L, AURKC, DENR, FNDC3A, ORAI2, OMD, MYO7B, PTPRD, FIGNL1, MAP3K20, SULT1A1, STK3, ANGPT4, MCM6, MTHFD1, SLC19A1, SHB, UROS, TPT1, DUX4L6, GPD2, CAMK2A, SLC7A5,
AOC2, KIF3C, EPHA5, ACOT7, ZNF143, CMC1, KRT16, GCM2, HBD, PFAS, ST18, HEYL, INSL5, SAG, EFNA5, VGF, PCSK5, IGFBP7, HAS2, CNR1, SYT7, APP, VCY, VCY1B, MIR191,
NDUFS2, SYK, RPS21, VAMP2, MYRF, EGR3, ADH6, GGCT, MIRLET7D, QPRT, KLHL21, PTPN12, MELTF, CCL11, RELN, GALR1, PTGDS, KCNJ15, KIN, PAX9, FGF9, GAP43, POLR2A, GADD45GIP1, CAPN6,
MCM5, CHN1, TNFRSF19, KIF1C, CTSS, GRIN2A, HIP1, LDHC, LDB2, FECH, SLC7A11, PIK3C2A, CACNA1B, ITM2B, MLNR, REG3A, HEY2, KIF21B, LTB4R, SNX9, CD74, DPEP1, CALCRL, CNTN6, SPTLC1,
CCNG2, PCYT1A, SNN, TRIB1, LAMB3, TRPC3, STK26, SNIP1, MAGEC1, UNC5A, HOXD10, DPYD, SERPIND1, NFKBIZ, GATA5, LILRA4, KLK14, KMO, MAP2K1, SHMT2, IL23R, PTGES3, PRKY, RBM23, NOS2,
PRM1, DMRT1, C19orf48P, EPHA3, KLHL3, ASPG, CXXC1, ATIC, CAMK1D, HBEGF, NUMBL, BMAL1, PTPRF, MTDH, CSNK2B, CXCL6, ALDOA, KLRK1, OPN3, HES3, DKK1, HBZ, BOK, NELL2, TBCE,
MIR19A, DPP9, AHNAK, CLCN3, ACO2, CNR2, IARS1, CD2BP2, FLOT2, MMP16, DUSP9, SORD, POU4F1, HRC, CUL1, DAZ1, ADAMDEC1, MYOF, CCR3, SHMT1, NARS1, HTRA1, HUS1, WDHD1, C8G,
GDF6, COL4A1, PDZD11, TRAF6, COL6A3, NEFM, SSB, MDM4, ZBTB7A, CCNH, GRIN1, KISS1, GMFB, ATP6AP2, EPHA1, CX3CR1, MYCN, DAZ2, VGLL3, ENO3, TAGLN, DPP8, GTF2B, HES4, ECM1,
MNT, CHL1, MEF2C, IGHA1, DVL1, ROBO2, VCX3B, JUND, SERPINB8, WNT10B, DEFB105B, SELL, BRD4, FBP1, CA10, NOXO1, AQP2, CCL22, XPR1, SLC31A1, GNAQ, AMH, KLRD1, ZG16B, CRK,
VCX3A, MYO5A, ACAA1, KCNC2, RFX1, ACTA2, P2RX1, SP100, PER2, NOXA1, RCHY1, CFD, UTY, HOPX, GOLGA3, PPP1R12A, ARR3, MIR221, RPIA, CXCL2, CLEC1B, TNFAIP2, B4GALNT2, MIR100, NR1I2,
NTN1, IGSF1, RARS1, NOTO, CDY2A, CLDN2, IFNG, ZNF410, USP9Y, FRY, ADAR, MMP28, RBMY1A1, ATXN3, E2F1, PAGE4, RARRES1, STRBP, OSM, PDHX, YAP1, KCNA2, CCL5, TENM1, RELA,
VDAC1, GPR15, NIN, EHMT1, GAS1, EP300, ABI2, SFMBT1, KDM4C, MRPL48, NOD1, VWA2, FKBP11, UGT2B4, ARNT, SUDS3, OXA1L, SRF, NUSAP1, WNT5B, SERPINA6, GRK5, VEGFB, IFNAR1, SMC3,
GNRHR2, CEL, FOXI2, DHODH, FAM163A, WNT4, UCN3, SLC17A6, FZD6, PRRC2C, VILL, NEIL3, KRT17, PTPRR, TFAP2C, SLC46A1, BMP15, RAP1B, LDLR, CDC25B, CXCL3, UTS2, MIR214, LRP1B, CPD,
DERL1, UPK3B, SIK3, NDRG2, ST7, RNF34, CLEC4C, KDM6A, KLK8, COPS5, NAT10, PARD6A, RYK, NAA50, COBLL1, KIR3DL1, SNX25, RETNLB, MALL, THBS4, GALR2, UGT1A7, SCN3A, JAK3, PREB,
KRT85, PCSK1N, MAP4, DYRK2, TELO2, DEFB129, BUB1B, NR1I3, SLC7A14, NBPF8, PCBP1, FZD2, CRYAB, COL7A1, AQP4, CXCL5, SLC4A1, ALAS1, HPN, NEUROG1, KAZALD1, DDA1, EMP3, AQP3, MPZL1,
AK6, CTBP1, CA1, TUBA1A, LSS, KLHL27, INHBB, MMP8, PHYHIPL, FUT8, PYGO2, AKR1B1, ASCC3, CIB1, ASPSCR1, HS3ST1, MEX3C, SYNGR2, GJB4, CACNA1H, RAP1GAP, SRD5A2, JAML, HCRT, NONO,
HTR2C, NOVA2, HAND2, SYT3, MAGEA10, CLTRN, LRATD1, ARRB1, KCNAB1, CDH20, KIF1B, MCC, IFNB1, SAMD11, F9, SELENBP1, SPPL2B, NRARP, PIAS1, LIMS2, SLC28A2, GLS2, IL4I1, YJU2B, ITCH,
SLC2A12, PTH1R, KIR2DL3, DNPEP, TRPM7, PSPH, CCR6, IDS, IGSF6, SCN8A, RELB, ITGA1, SIRT1, AK7, GABRP, PUM1, MYD88, KCNJ8, SOX4, TUSC2, CASP4, EEF1A2, DUOX1, TXLNG, NACA3P,
RASGRF1, MARS1, FRK, CCR4, LIMS3, SDC4, NCR2, FABP9, GNAI3, B4GALT1, ME3, CPM, PRAMEF12, CITED2, MMP10, AKAP13, CCL20, SLC10A2, SEPTIN5, GSS, KAT5, ACSBG1, MIER1, P2RY2, CDH4,
FXYD3, CST4, SEMA4A, MCOLN1, VANGL1, CIDEB, RPS6KA5, FOLR3, PSMC3IP, NRP2, CDH6, HSPA9, VSX1, GLUD1, CDC50B, EPRS1, ATP5PF, WASF3, PDE3B, PSMC6, GDF11, GET3, SENP1, MRS2, CELA1,
SV2C, HMGN2, CLNS1A, MCAM, MRPL19, LARS1, FBXO17, ALG1, ITSN2, ADH4, PSMB6, CELA3B, LBR, IGHV3-30, TMEM131, FGF23, ATP2B2, AKAP9, CYSLTR1, HNRNPF, KCNJ16, FABP5, GC, DNAAF11, SFTPD,
PIGF, NMNAT2, PCDH1, YWHAB, ELMO1, EIF2B5, BTK, PEX3, EFNA4, KEAP1, RECK, RPL32, HELZ, PRPF19, RORA, RUNX1, GJD2, NGB, PTBP1, SPRED1, CLIC4, HYAL2, PANX1, AMER1, DPM1,
EIF2B1, RLBP1, EGFLAM, CBLN1, NFKBIB, SNTB2, RAB12, MT3, SV2B, TRPV2, KAT6B, SPDEF, SLC25A20, VIPR1, CD1C, SATB2, HOXA5, NACC1, KCNC1, SPTBN2, ZDHHC8, METAP2, HSPB1, FBLN5, TNNT1,
CCN1, KCNE3, GJB3, GCH1, CD274, TM4SF1, OPCML, OGA, MST1, HAS3, RNPEP, OMG, PSD, FUT3, SPRR1B, CDAN1, PML, MSLNL, GNMT, MAN2C1, PMM2, NNMT, CS, CAPN3, E2F5,
RBL2, AGGF1, LDHB, CRX, TEAD4, TGFBR3, LIG1, RNASEL, GSK3A, ISL1, BCL2L2, TUBE1, WDR13, PI3, CCL24, NSL1, RBM8A, PEA15, CLDN15, EVI5, STYX, AHSG, CUL3, DLL4, MAP2K6,
NTM, NOX3, AP1M2, SPAM1, PRKCSH, MIR107, RPS6KA3, IBTK, PRDX3, VCL, ATP1A3, SYT9, SHOX, MIR183, TOP2A, UPRT, OVGP1, KCNJ4, PC, DCLRE1C, POU2F2, IDO1, HHAT, TRAF4, YY1,
SLC15A4, ERBIN, COPB2, FADS1, WNT2, CDK13, HTN3, WNT16, MUC7, INTS11, SLC71A1, TNFSF8, KLK11, KAT7, DSG3, TANK, NRTN, IRF1, TNFRSF6B, MCM8, TRAF5, ITGB8, GPR55, SSX1, KCNA6,
REST, LRRC25, DEK, GDF3, MIR26B, ALPI, ASXL2, HAPLN1, GPR148, MALT1, ADH1B, TBK1, AASS, KLK10, TJP1, STRC, STRCP1, FAM3B, LTBR, CASK, SDCBP, IRS4, ENO1, BIRC6, FGA,
SLC10A1, LUZP4, REL, LRRC4, ITGB6, TRPS1, SLC12A1, MAPK13, TCF4, RBBP9, TSGA10, OPRM1, KRT6A, CD72, FLOT1, SIX1, NPY2R, FES, GSTM3, RYR1, GAGE1, TRIM27, ASGR2, SOCS6, KMT2B,
ITGB7, ITGB3, ETV6, REG1A, NCK1, ELOVL5, METAP1, FGFBP1, FEN1, RHOB, MID2, NKX6-1, GNRH2, SP3, PDE1C, RPS24, IL13RA1, SNAPIN, CDIPT, MADD, ALAD, SMAD5, ELSPBP1, ASGR1, ITGAV,
MIA, F5, LARGE1, EDNRB, FOXA1, P2RY1, LHX2, AGRP, TLK2, SUV39H1, BCR, ATF4, ETV3, LRIG3, YME1L1, MAPT, LMX1B, OR10K1, LSM1, BGN, ARNT2, KLF6, LPL, ADAM2, SEMA5A,
ACTG2, TKTL1, KLK4, MAGEA3, RRM1, PERP, ST6GALNAC1, STAT6, ERVW-1, NOTCH2, HAT1, SLC16A4, HCFC1, ANPEP, CDR2, CD164, NOTCH2NLA, ZNF79, ZNF350, GAGE12I, ANKRD11, CLMP, NOG, CLU, MCHR1,
SLC8A2, CD79B, SLC39A6, CYP3A4, NLRP2, POT1, IFI27, SIN3A, CCL17, TAC3, DGCR8, PYCARD, ABCC6, ITGA6, MKKS, PRDM1, KSR1, CHRD, IFIT1, SLC16A3, LRG1, TRPM5, LMNA, APRT, ANK1,
CBLIF, PDIA3, STX1A, MICA, TOMM20, COPA, NCR1, NHERF2, PDE4D, RAPGEF4, PRAMEF6, MICOS13, PSMB5, CLCN1, HES6, NR1D1, HCAR2, DUSP6, TK1, CHN2, VAMP1, ID3, PEX1, TAF8, PSAT1,
RNASE1, KRT81, RIMS1, GCGR, MYH9, GAB1, RECQL5, MOG, FGF17, MRC1, LAMA2, ITPR2, POU2F1, SLC1A5, F7, GSR, UBC, EID2B, CCN5, IL5, ALDH2, DYNLL1, SPOP, SYCP3, LSM7,
ECD, IKBKB, SLC30A1, UFD1, NIPSNAP2, MED28, RDX, IL4R, ATP5F1A, NPPC, PTK2, ZSCAN18, APOC2, FBXW2, MLN, TAS2R16, QDPR, CKS1B, AQP8, CKB, UCKL1, KAT2B, HNRNPU, LCN2, B4GALT5,
GK, PCDHGC3, TLR5, PDPK1, MC5R, TWIST2, PIM3, OSBPL1A, E2F3, BCL2A1, FTHL17, APLP2, IGF2BP3, NAV3, IVD, TCF7L2, BMP7, ACE2, UCK1, PYGO1, HNMT, C5AR1, DLG1, UNG, NOCT,
HDAC4, MT2A, TUBG2, CD40, FOXA2, NELFCD, CYP24A1, IGFBP5, EIF2AK2, LGALS13, DSC2, BIRC7, AKR1C4, ATXN10, ASS1, SMS, XPNPEP1, PPM1D, NFKBIA, METTL13, DROSHA, SGPL1, FOXF2, UGT1A8, THRA,
RBCK1, CSN3, HNRNPDL, CCNA1, XRCC2, VRK3, CYP2C9, IGSF5, MME, SPINT1, ATOH1, AKT3, NAXE, CHRNE, DIO3, ZNF516, P4HTM, GJB6, CD59, GLE1, MAP9, NPHP1, PSMA6, HSPA5, LMX1A,
CPN1, HLA-E, SLC17A9, TXNIP, BST1, VAMP8, NMNAT1, SDCBP2, RAG1, SYN2, PLEKHG5, FYN, ALPK2, ERCC4, AKAP12, SOX3, GCLC, NECTIN3, CDC27, ST8SIA1, RHOD, ATF1, CLEC3A, TNFSF18, UTS2R,
APOE, GALR3, CD209, ERG, SLC20A2, TPRG1L, INA, BNIP3, KRT3, KDM1A, PRDX2, CLEC2B, HOXB1, ITIH4, CREBBP, SLC29A1, PDHA1, ATP1A2, VIL1, FAM161B, HADHA, MRPL49, KRT24, RTRAF, ALLC,
EFEMP2, GRPR, GSTO1, PRDX1, RETREG1, ATP6AP1, MAPK1, FGD3, SRP72, CCNA2, CROCC, HNRNPC, APLP1, CLDN5, TSG101, PTOV1, SMAD9, LIG3, ECEL1, DVL3, ERCC5, UBB, GDF5, RIPK2, WDR20,
MMP13, OPA1, OGDH, PTMS, EIF4E, ALDOB, SCAMP3, UPK2, DCPS, NAT1, HGFAC, SCN5A, MGAT4C, ZKSCAN7, GRIN2D, NOX1, NOX5, GRHL1, MSN, UST, ITGAM, MEGF6, LIPE, TRAPPC4, ZNF146,
MC4R, KCNAB2, LPAR2, FFAR4, TRPV5, PPIA, CYBA, ARF1, PAX6, TAS2R38, GALP, GLIS3, ADK, MBD4, MMP12, ALDH1A2, HSPBP1, REV3L, ALDH1A3, TLR9, HOXB7, TMC6, EPHX3, NDUFS7, LRPAP1
